Organism: Mus musculus
Source: Alliance of Genome Resources curated wild-type expression
Aspect: anatomical structure

Genes expressed here (22):
- Tgfb3 (transforming growth factor, beta 3): (TS22, RNA in situ) PMID:2015789
- Lrp1 (low density lipoprotein receptor-related protein 1): (TS23, RNA in situ) PMID:7514554
- Frem2 (Fras1 related extracellular matrix protein 2): (TS20, immunohistochemistry) PMID:17251066; (TS22, immunohistochemistry) PMID:17251066; 2 more
- Hgf (hepatocyte growth factor): (TS17, RNA in situ) PMID:8982163; (TS19, RNA in situ) PMID:8982163
- Igfbp5 (insulin-like growth factor binding protein 5): (TS20, RNA in situ) PMID:7545402
- Fras1 (Fraser extracellular matrix complex subunit 1): (TS22, RNA in situ) PMID:17240369; (TS22, knock-in reporter) PMID:15623520; 9 more
- Upk3b (uroplakin 3B): (TS26, RNA in situ) PMID:25389758
- Plagl1 (pleiomorphic adenoma gene-like 1): (TS23, RNA in situ) PMID:14745959
- Muc16 (mucin 16): (TS24, RNA in situ) PMID:18637025
- Nid1 (nidogen 1): (TS22, immunohistochemistry) PMID:15623520; (TS22, immunohistochemistry) PMID:17596926
- Calb2 (calbindin 2): (TS22, immunohistochemistry) PMID:26695618
- Ltbp1 (latent transforming growth factor beta binding protein 1): (TS17, immunohistochemistry) PMID:9931372
- Agrn (agrin): (TS22, immunohistochemistry) PMID:15623520
- Frem1 (Fras1 related extracellular matrix protein 1): (TS24, immunohistochemistry) PMID:17251066; (TS22, immunohistochemistry) PMID:17240369; 4 more
- Lrpap1 (low density lipoprotein receptor-related protein associated protein 1): (TS23, RNA in situ) PMID:7514554
- Fap (fibroblast activation protein): (TS23, RNA in situ) PMID:21267068
- Sulf1 (sulfatase 1): (TS22, RNA in situ) PMID:20503373; (TS20, RNA in situ) PMID:20503373
- Thbs2 (thrombospondin 2): (TS24, RNA in situ) PMID:8400410
- Aldh1a2 (aldehyde dehydrogenase family 1, subfamily A2): (TS19, RNA in situ) PMID:10862743
- Frem3 (Fras1 related extracellular matrix protein 3): (TS20, immunohistochemistry) PMID:17251066; (TS22, immunohistochemistry) PMID:17596926; 2 more
- Serpinb2 (serine (or cysteine) peptidase inhibitor, clade B, member 2): (TS28, immunohistochemistry) PMID:8902998
- Fbln2 (fibulin 2): (TS21, RNA in situ) PMID:8850569

Structure: visceral pleura
Identifier: EMAPA:16777
Parent terms: part of pleura
